Relations of Homo sapiens C2orf74 in curated interaction databases, through Pathway Commons

C2orf74 interacts with POT1 (BioGRID) [PMID 21988832]; SMAGP (IntAct/BioGRID) [PMID 32296183].